Estradiol
Homo sapiens, Enrichr library IDG Drug Targets 2022

Set type: protein targets of a drug or compound
Resource: https://drugcentral.org/

Genes (17):
ALOX15, GPER1, SHBG, ESRRB, STS, ESRRA, ESR1, ESR2, AOX1, CYP1B1, AR, SLC6A3, NR3C1, SERPINA6, PGR, KCNMA1, SLC6A4
